Phenotype: loss of punctate nuclear protein localization
Species: Schizosaccharomyces pombe
Database: PomBase single-locus phenotype annotations
Description: A cell phenotype in which a protein that is normally localized to discrete regions in the nucleus, visible as foci or dots by microscopy, is abnormally localized such that dots cannot be observed.
Identifier: FYPO:0005863
Synonyms: abolished punctate nuclear protein localization; loss of punctate nuclear protein localisation; loss of punctate nuclear protein localization during vegetative growth
Parent terms: is a decreased punctate nuclear protein localization
Child terms with annotated genes: loss of punctate nuclear protein localization during cellular response to ionizing radiation (4); loss of punctate nuclear protein localization, with protein distributed in nucleus (8)

Genes whose perturbation gives this phenotype (3):
- erh1 (protein erh1): erh1delta (deletion, microscopy) PMID:26942678
- mmi1 (YTH family RNA-binding protein Mmi1): mmi1delta (deletion, microscopy) PMID:26942678
- swi6 (heterochromatin (HP1) family chromodomain protein Swi6): swi6-115 (amino_acid_mutation, Not assayed or wild type, microscopy) PMID:41501458

Further genes annotated to more specific terms (11):
brc1 cdc20 clr4 crb2 mdb1 nse6 pdp1 rad4 raf1 raf2 rik1
